Relations of Homo sapiens ZFP36L2 in MSigDB transcription factor motif sets, through Pathway Commons

ZFP36L2 has its expression controlled by AR; CRX; E2F1; FOXF2; HOXA4; PAX4; RELA; RFX1; SP1.